# Oculovestibuloauditory syndrome

Organism: Homo sapiens
Source: DisGeNET, all sources
Class: Disease or Syndrome

Score 0.1 to 0.3 (82):
SETX APTX MRE11 PNKP PIK3R5 AHI1 APP ARL3 BCR BRAF TPP1 CRKL DLAT GBA1 GRID2 ITPR1 MAPT MYO9A NPHP1 MAPK1 PSEN1 PSEN2 PEX2 RORA ATXN2
SORL1 SPR TYROBP XRCC1 GPAA1 SQSTM1 CACNA1G PIGL CEP104 KIAA0586 DNM1L STUB1 ABCA7 TUBB3 TOMM40 SLC30A9 PIBF1 AFG3L2 KATNIP RPGRIP1L B9D1 PGAP2 EXOSC3 TMEM216 UFC1
TMEM138 SUFU TREM2 MKS1 CWF19L1 PIGV NGLY1 ZC4H2 INPP5E CC2D2A TMEM237 CPLANE1 FA2H TMEM231 TCTN1 CSPP1 TCTN2 CEP290 ARMC9 BLTP1 TMEM107 PIGO PIGY TMEM67 PGAP3
CEP41 TOE1 CEP120 ARL13B HYLS1 PIGW LAMA1

Score below 0.1, mostly text-mined (5):
AFP, ADCY5, PTPRJ, RO60, TNF

UMLS: C0271270
